epithelial morphology variant WBPhenotype:0000703
Caenorhabditis elegans, WormEnrichr library Phenotypes WormBase 2018

Set type: genes associated with a phenotype

Genes (28):
- dlg-1 (Disks large homolog 1)
- spon-1 (Spondin-1)
- wsp-1 (CRIB domain-containing protein)
- nhr-25 (Nuclear hormone receptor family member nhr-25)
- tbx-9 (T-box transcription factor tbx-9)
- glp-1 (glp-1/Notch intracellular domain)
- cuti-1 (Protein cuti-1)
- sec-23 (Protein transport protein SEC23)
- arx-6 (putative actin-related protein 2/3 complex subunit 4)
- Y71F9AL.6 (Protein PBN1)
- pad-2 (GDP-fucose protein O-fucosyltransferase 2)
- mep-1 (MOG interacting and ectopic P-granules protein 1)
- pign-1 (GPI ethanolamine phosphate transferase 1)
- let-413 (PDZ domain-containing protein;Protein Scribble homolog let-413)
- rnt-1 (Runt-related transcription factor rnt-1)
- mrpl-45 (Large ribosomal subunit protein mL45)
- ceh-43 (Homeobox domain-containing protein;Homeobox protein ceh-43)
- tat-1 (Phospholipid-transporting ATPase tat-1)
- arx-5 (putative actin-related protein 2/3 complex subunit 3)
- lat-1 (Latrophilin-like protein 1)
- tbx-8 (T-box transcription factor tbx-8)
- arx-4 (putative actin-related protein 2/3 complex subunit 2)
- arx-2 (Actin-related protein 2)
- dss-1 (putative 26S proteasome complex subunit dss-1)
- pxf-1 (Rap guanine nucleotide exchange factor;Rap guanine nucleotide exchange factor 2)
- sand-1 (Vacuolar fusion protein MON1 homolog)
- arx-7 (Actin-related protein 2/3 complex subunit 5)
- mup-4 (Transmembrane matrix receptor MUP-4)
